Gene set: hsa-miR-1289
Species: Homo sapiens
Database: Harmonizome dataset TargetScan Predicted Conserved microRNA Targets
Link: http://www.targetscan.org/cgi-bin/targetscan/vert_70/targetscan.cgi?mirg=hsa-miR-1289
Set type: microRNA
Association: target gene-microRNA associations predicted using conserved miRNA seed sequences
Measurement: association by computational motif search

Genes (136):
- AMT (aminomethyltransferase)
- LMO4 (LIM domain only 4)
- SEPTIN6 (septin 6)
- XPR1 (xenotropic and polytropic retrovirus receptor 1)
- PPA2 (inorganic pyrophosphatase 2)
- KDM5B (lysine demethylase 5B)
- SMIM11 (small integral membrane protein 11)
- TMEM35A (transmembrane protein 35A)
- SIAH3 (siah E3 ubiquitin protein ligase family member 3)
- DPPA2 (developmental pluripotency associated 2)
- BRD4 (bromodomain containing 4)
- WNT2 (Wnt family member 2)
- EFNA5 (ephrin A5)
- IER5L (immediate early response 5 like)
- ATP4A (ATPase H+/K+ transporting subunit alpha)
- TTC4 (tetratricopeptide repeat domain 4)
- ARHGEF2 (Rho/Rac guanine nucleotide exchange factor 2)
- CCDC13 (coiled-coil domain containing 13)
- CCDC71 (coiled-coil domain containing 71)
- AGAP3 (ArfGAP with GTPase domain, ankyrin repeat and PH domain 3)
- DNAJB11 (DnaJ heat shock protein family (Hsp40) member B11)
- PGAP3 (post-GPI attachment to proteins phospholipase 3)
- PSME1 (proteasome activator subunit 1)
- KALRN (kalirin RhoGEF kinase)
- NR2F1 (nuclear receptor subfamily 2 group F member 1)
- CNPY3 (canopy FGF signaling regulator 3)
- NLGN2 (neuroligin 2)
- ESS2 (ess-2 spliceosome associated protein)
- KCNA1 (potassium voltage-gated channel subfamily A member 1)
- GDPD5 (glycerophosphodiester phosphodiesterase domain containing 5)
- IRF2 (interferon regulatory factor 2)
- RAB6B (RAB6B, member RAS oncogene family)
- ZBTB43 (zinc finger and BTB domain containing 43)
- SLC26A6 (solute carrier family 26 member 6)
- TCFL5 (transcription factor like 5)
- CDX2 (caudal type homeobox 2)
- AFF1 (ALF transcription elongation factor 1)
- TTBK1 (tau tubulin kinase 1)
- MCL1 (MCL1 apoptosis regulator, BCL2 family member)
- CALM1 (calmodulin 1)
- ZNF740 (zinc finger protein 740)
- TIMM22 (translocase of inner mitochondrial membrane 22)
- RMND5A (required for meiotic nuclear division 5 homolog A)
- XRN1 (5'-3' exoribonuclease 1)
- SMAD7 (SMAD family member 7)
- RNF4 (ring finger protein 4)
- SPI1 (Spi-1 proto-oncogene)
- PHC2 (polyhomeotic homolog 2)
- MAGIX (MAGI family member, X-linked)
- SCN1A (sodium voltage-gated channel alpha subunit 1)
- TP53INP1 (tumor protein p53 inducible nuclear protein 1)
- R3HDM2 (R3H domain containing 2)
- SLC30A4 (solute carrier family 30 member 4)
- TRMT9B (tRNA methyltransferase 9B (putative))
- NFATC3 (nuclear factor of activated T cells 3)
- SEC63 (SEC63 protein translocation regulator)
- KPNA1 (karyopherin subunit alpha 1)
- DESI2 (desumoylating isopeptidase 2)
- ATP11B (ATPase phospholipid transporting 11B (putative))
- CSNK1G1 (casein kinase 1 gamma 1)
- GPD1 (glycerol-3-phosphate dehydrogenase 1)
- LINC03122 (long independently transcribed non-coding RNA 3122)
- GTF3C2 (general transcription factor IIIC subunit 2)
- F2R (coagulation factor II thrombin receptor)
- EDA (ectodysplasin A)
- TENT4B (terminal nucleotidyltransferase 4B)
- BAIAP2 (BAR/IMD domain containing adaptor protein 2)
- DCAF11 (DDB1 and CUL4 associated factor 11)
- ARF5 (ARF GTPase 5)
- TSPAN33 (tetraspanin 33)
- BBC3 (BCL2 binding component 3)
- ZNRF3 (zinc and ring finger 3)
- BLCAP (BLCAP apoptosis inducing factor)
- GRIA2 (glutamate ionotropic receptor AMPA type subunit 2)
- STX1B (syntaxin 1B)
- ZNF654 (zinc finger protein 654)
- ONECUT2 (one cut homeobox 2)
- WTAP (WT1 associated protein)
- GPAT4 (glycerol-3-phosphate acyltransferase 4)
- HS3ST4 (heparan sulfate-glucosamine 3-sulfotransferase 4)
- IER5 (immediate early response 5)
- CDC42SE1 (CDC42 small effector 1)
- SSR2 (signal sequence receptor subunit 2)
- CORO2B (coronin 2B)
- KCNQ4 (potassium voltage-gated channel subfamily Q member 4)
- PPM1A (protein phosphatase, Mg2+/Mn2+ dependent 1A)
- WNT1 (Wnt family member 1)
- PRSS8 (serine protease 8)
- DNAJB2 (DnaJ heat shock protein family (Hsp40) member B2)
- WIPF2 (WAS/WASL interacting protein family member 2)
- ZNF148 (zinc finger protein 148)
- GATA4 (GATA binding protein 4)
- SEMA4F (ssemaphorin 4F)
- TIRAP (TIR domain containing adaptor protein)
- GCC1 (GRIP and coiled-coil domain containing 1)
- ADAR (adenosine deaminase RNA specific)
- ZMIZ2 (zinc finger MIZ-type containing 2)
- TGIF2 (TGFB induced factor homeobox 2)
- SMG5 (SMG5 nonsense mediated mRNA decay factor)
- HIF1AN (hypoxia inducible factor 1 subunit alpha inhibitor)
- TMEM245 (transmembrane protein 245)
- SRSF1 (serine and arginine rich splicing factor 1)
- EZR (ezrin)
- TLN2 (talin 2)
- SLC35F1 (solute carrier family 35 member F1)
- ZHX2 (zinc fingers and homeoboxes 2)
- ZSCAN32 (zinc finger and SCAN domain containing 32)
- COL4A6 (collagen type IV alpha 6 chain)
- CSNK1D (casein kinase 1 delta)
- ZNF385A (zinc finger protein 385A)
- CALCR (calcitonin receptor)
- CDIP1 (cell death inducing p53 target 1)
- ZKSCAN8 (zinc finger with KRAB and SCAN domains 8)
- HS2ST1 (heparan sulfate 2-O-sulfotransferase 1)
- FBXL19 (F-box and leucine rich repeat protein 19)
- HSPG2 (heparan sulfate proteoglycan 2)
- PIM1 (Pim-1 proto-oncogene, serine/threonine kinase)
- HMG20A (high mobility group 20A)
- HES7 (hes family bHLH transcription factor 7)
- SREK1IP1 (SREK1 interacting protein 1)
- PCBP4 (poly(rC) binding protein 4)
- SMIM43 (small integral membrane protein 43)
- LRATD1 (LRAT domain containing 1)
- SNX18 (sorting nexin 18)
- ATP1B4 (ATPase Na+/K+ transporting family member beta 4)
- JADE2 (jade family PHD finger 2)
- CRTAP (cartilage associated protein)
- SOX12 (SRY-box transcription factor 12)
- C1orf116 (chromosome 1 open reading frame 116)
- TANC2 (tetratricopeptide repeat, ankyrin repeat and coiled-coil containing 2)
- ARHGAP26 (Rho GTPase activating protein 26)
- PDK3 (pyruvate dehydrogenase kinase 3)
- TFDP2 (transcription factor Dp-2)
- SGPL1 (sphingosine-1-phosphate lyase 1)
- NMT1 (N-myristoyltransferase 1)
- POU2F1 (POU class 2 homeobox 1)
